Organism: Mus musculus
Source: Rat Genome Database disease ontology annotations
Evidence codes: IAGP association of genotype and phenotype; IMP mutant phenotype; ISO sequence orthology

Genes annotated directly (3):
- Crb1 (crumbs family member 1, photoreceptor morphogenesis associated): ISO from ClinVar PMID:10508521
- Gucy2e (guanylate cyclase 2e): ISO from ClinVar PMID:15024725
- Rpe65 (retinal pigment epithelium 65): IAGP from MouseDO; IAGP PMID:17933883; IAGP PMID:24644049; 4 more | treatment, ISO PMID:16505056

Disease: Leber congenital amaurosis 2
A Leber congenital amaurosis that is characterized by night blindness, some transient improvement in vision, and eventual progressive visual loss and has material basis in mutation in the RPE65 gene on chromosome 1.
Identifier: DOID:0110016
Synonyms: amaurosis congenita of Leber II; EARLY-ONSET RETINAL DYSTROPHY; LCA2; Leber congenital amaurosis type 2; Leber congenital amaurosis type II
Parent terms: is a autosomal recessive disease; is a Leber congenital amaurosis
